Organism: Homo sapiens
Source: KEA3, STRING library
Content: functional partners from STRING

Associated proteins (381):
A1BG-AS1, ABR, ACVR1, ACVR1B, ACVR1C, ADCY9, ADI1, AGPAT2, AHCY, AHCYL1, AHCYL2, AK7, AK8, AMBRA1, AMT, ANAPC7, ARL13A, ARL2, ARMC8, ASB2, ASH1L, ATG101, ATG12, ATG13, ATG14,
ATG16L1, ATG3, ATG5, ATG7, BBS4, BCR, BMP2, BMP4, BMPR1A, BMPR1B, BRAT1, BRCA1, BRD8, BTAF1, BTRC, C1D, CAPRIN2, CBY1, CCDC39, CCDC40, CCNA1, CCNO, CDC37, CDC7, CDK5R1,
CDK5R2, CDK9, CDON, CENPE, CEP164, CFAP221, CFAP298, CIT, CLCN7, CLDN18, CLIP4, CLNK, CNBD2, CNOT9, CORIN, CSE1L, CSNK1A1, CSNK1A1L, CSNK1D, CSNK1E, CSNK1G1, CSNK1G2, CSNK1G3, CYP27A1, DBNL,
DCSTAMP, DHH, DISP1, DISP2, DISP3, DKK1, DKK2, DKK3, DNA2, DNAAF1, DNAAF11, DNAAF19, DNAAF2, DNAAF3, DNAAF4, DNAAF5, DNAH11, DNAH5, DNAH6, DNAH8, DNAH9, DNAI1, DNAI2, DNAJB13, DNHD1,
DPCD, DRC1, DRC2, DRC4, DSP, DST, DZIP1, DZIP1L, EBF1, EBF2, EBF3, EBF4, EIF4A2, ELOC, EYA4, FAIM2, FAM187A, FAM20C, FBXL22, FGF14, FGFRL1, FKBP8, FOXL1, FOXN3, FREM2,
FRZB, FZD1, FZD10, FZD2, FZD3, FZD4, FZD5, FZD6, FZD7, FZD8, FZD9, GARS1, GAS1, GINS4, GLI1, GLI2, GLI3, GLI4, GNPTAB, GTF2H4, GUSB, HAUS2, HEATR4, HEATR6, HEATR9,
HHAT, HHIP, HID1, HIP1, HIRA, HSP90AA1, HTT, HYDIN, IFT80, IHH, INO80B, INTS4, ITCH, ITGA9, JAG2, KIF11, KIF12, KIF13A, KIF13B, KIF14, KIF15, KIF16B, KIF17, KIF18A, KIF18B,
KIF19, KIF1A, KIF1B, KIF1C, KIF20A, KIF20B, KIF21A, KIF21B, KIF22, KIF23, KIF24, KIF25, KIF26A, KIF26B, KIF27, KIF2A, KIF2B, KIF2C, KIF3A, KIF3B, KIF3C, KIF4A, KIF4B, KIF5A, KIF5B,
KIF5C, KIF6, KIF7, KIF9, KIFC1, KIFC2, KIFC3, KLC2, KLHDC9, LDLRAD1, LIMD1, MACF1, MAST2, MBOAT7, MCIDAS, MCM7, MCPH1, MID1, MMS19, MRO, MROH6, MROH7, MSL3, MTFMT, MTOR,
MYO5A, MYO5B, NAGK, NCAPD2, NCAPG2, NEDD4, NEDD4L, NF1, NME5, NME7, NME8, NMRK2, NPC1, NPHP1, NPHP4, NRBP2, NUMBL, OAZ1, OAZ3, ODAD1, ODAD2, ODAD3, ODAD4, ODF2, OFD1,
OR10S1, P2RY8, PACRG, PACRGL, PAFAH1B1, PAX3, PCDHB13, PDIK1L, PIF1, PLCD4, PLEC, PNKP, PNPLA6, PNPLA7, PORCN, PPP1R8, PPP2R1B, PRKACA, PRKACB, PRKACG, PRKAG3, PRKAR1A, PRKAR1B, PRKAR2A, PRKAR2B,
PRKG1, PRKG2, PRKX, PSMB7, PSMD1, PSME4, PTCH1, PTCH2, PUM1, RAB23, RALB, RAP1GDS1, RB1CC1, RCHY1, RELCH, RFC3, RNF122, RPGR, RRP12, RSPH1, RSPH14, RSPH3, RSPH4A, RSPH6A, RSPH9,
RUFY4, SBF1, SBF2, SERAC1, SF3B6, SFRP1, SFRP2, SFRP4, SFRP5, SGPL1, SH3BP2, SHH, SLC11A1, SMAD6, SMAD7, SMC2, SMO, SMOX, SMURF1, SMURF2, SNAI1, SNX2, SPAG1, SPAG16, SPAG17,
SPAG6, SPATA6, SPEF2, STARD9, STK32B, SUFU, SYNGAP1, TANGO6, TBC1D31, TBCD, TGFBR1, TMBIM1, TMEM209, TNPO2, TOGARAM1, TOGARAM2, TOP2A, TOP2B, TPX2, TRAP1, TRAPPC10, TRAPPC8, TSSK3, TSSK4, TTC12,
TTL, TTLL1, TTLL4, TTLL7, TUBB4A, UHRF1, UHRF2, ULK1, ULK2, ULK3, ULK4, USP34, USP37, VIL1, VMP1, VRK1, WDFY3, WIF1, WNT10A, WNT10B, WNT6, WWP1, WWP2, XAB2, ZBTB21,
ZIC1, ZMYND10, ZNF142, ZNF517, ZNF618, ZNF778

Kinase: STK36 (serine/threonine kinase 36)
